galactosyltransferase activity
Canis lupus familiaris, Gene Ontology annotations

Catalysis of the transfer of a galactosyl group to an acceptor molecule, typically another carbohydrate or a lipid.

Identifier: GO:0008378
Parent terms: is a hexosyltransferase activity
Child terms with annotated genes: alpha-1,3-galactosyltransferase activity (1); UDP-galactosyltransferase activity (21); beta-1,3-galactosyltransferase activity (6)
Aspect: molecular function
Evidence codes: IBA biological aspect of ancestor; IEA electronic annotation

Genes annotated directly: enables, IBA; IEA (6):
- A4GALT (alpha 1,4-galactosyltransferase)
- B3GNT6 (UDP-GlcNAc:betaGal beta-1,3-N-acetylglucosaminyltransferase 6)
- B4GALT2 (beta-1,4-galactosyltransferase 2)
- B4GALT3 (beta-1,4-galactosyltransferase 3)
- B4GALT4 (beta-1,4-galactosyltransferase 4)
- LOC476397 (beta-1,4-galactosyltransferase 3-like)

Genes annotated directly: enables, IEA (4):
- B4GALT7 (beta-1,4-galactosyltransferase 7)
- B4GALT5 (beta-1,4-galactosyltransferase 5)
- B4GALT1 (beta-1,4-galactosyltransferase 1)
- B4GALT6 (beta-1,4-galactosyltransferase 6)

Further genes annotated to more specific terms (14):
A3GALT2, B3GALNT1, B3GALT2, B3GALT4, B3GALT5, B3GALT6, C1GALT1, C1GALT1C1, COLGALT1, COLGALT2, GGTA1, LALBA, QTGAL, UGT8
